Albright's hereditary osteodystrophy
Homo sapiens, Enrichr library Rare Diseases AutoRIF Gene Lists

Set type: genes associated with a disease
Resource: https://amp.pharm.mssm.edu/geneshot/

Genes (171):
ADO, ADRA2A, ADRB2, AFM, AIDA, AIRE, ALMS1, AMH, APC, ARC, ARG2, ARPIN, AVP, BAD, BMP4, C2, C3, C5, C6, CA1, CA2, CAD, CALB1, CAPN10, CASR,
CAST, CD38, CHAT, CHRNG, CRH, CTNS, CYP24A1, CYP27B1, D2HGDH, DCT, DLK1, DNMT1, DNMT3L, DPT, DUOX1, DUOX2, EN1, F2, FANCC, FARP2, FES, FGD1, FGF23, FGFR2, FGFR3,
FOS, FOXE1, GATA3, GCM2, GET1, GH1, GHRH, GHRHR, GLA, GLIS3, GNA11, GNAO1, GNAS, GPC1, GPR35, GRB10, HBA1, HDAC4, HESX1, HP, IDS, IGF1, IGF2, INHA, ITCH,
JAG1, KHDC3L, KIF1A, KIT, L3MBTL1, LHCGR, LHX3, LHX4, LTA, MAK, MAL, MAPDA, MARCO, MARS1, MC4R, MED1, MEN1, MEST, MOK, MSC, MUM1, NKX2-1, NLRP2, NLRP5, NLRP7,
NNAT, NOTO, OAT, OLAH, OSCAR, PAH, PALM, PDCD1, PDE3A, PDE4D, PDGFB, PDGFRB, PER2, PGD, PLAGL1, POLE, POMC, POU1F1, PPIEL, PRKAR1A, PRKN, PRL, PRLH, PRMT7, PROP1,
PTH, PTH1R, PTH2, PTHLH, PTS, REN, RET, RUNX2, SECISBP2, SFN, SHBG, SLC16A2, SLC20A2, SLC34A1, SNRPN, SNURF, SOX3, SPARC, SRD5A2, SRI, STAM, STAR, STH, STK25, STX16,
SVOPL, TBX1, TEF, TG, TGFB1, TNN, TPO, TRH, TRIO, TRPS1, TRPV5, TSHR, TWIST2, UBE3A, VDR, VIT, VPS13B, WNK1, WNK4, XPR1, ZFP57
